MP_ABNORMAL_SOMITE_SHAPE
Mus musculus, MSigDB 2026.2.Mm, Mammalian Phenotype Ontology

anomaly in the characteristic surface outline or contour of mesodermal clusters that are arranged segmentally along the anterior posterior axis of an embryo

Exact source: MP:0001691

Members (59):
- Alg10 (ALG10 alpha-1,2-glucosyltransferase)
- Ankmy2 (ankyrin repeat and MYND domain containing 2)
- Aph1a (aph1 homolog A, gamma secretase subunit)
- Atp1b1 (ATPase, Na+/K+ transporting, beta 1 polypeptide)
- Atp1b3 (ATPase, Na+/K+ transporting, beta 3 polypeptide)
- Cdh2 (cadherin 2)
- Ctbp2 (C-terminal binding protein 2)
- Dda1 (DET1 and DDB1 associated 1)
- Det1 (DET1 partner of COP1 E3 ubiquitin ligase)
- Dll1 (delta like canonical Notch ligand 1)
- Dll3 (delta like canonical Notch ligand 3)
- Emsy (EMSY, BRCA2-interacting transcriptional repressor)
- Eng (endoglin)
- Epb41l5 (erythrocyte membrane protein band 4.1 like 5)
- Ephb4 (Eph receptor B4)
- Flnc (filamin C, gamma)
- Foxa2 (forkhead box A2)
- Foxc2 (forkhead box C2)
- Foxo1 (forkhead box O1)
- Furin (furin, paired basic amino acid cleaving enzyme)
- Glmn (glomulin, FKBP associated protein)
- Has2 (hyaluronan synthase 2)
- Hes7 (hes family bHLH transcription factor 7)
- Hira (histone cell cycle regulator)
- Hus1 (HUS1 checkpoint clamp component)
- Isyna1 (myo-inositol 1-phosphate synthase A1)
- Krit1 (KRIT1, ankyrin repeat containing)
- Lipt2 (lipoyl(octanoyl) transferase 2 (putative))
- Med12 (mediator complex subunit 12)
- Mib1 (MIB E3 ubiquitin protein ligase 1)
- Nog (noggin)
- Nr6a1 (nuclear receptor subfamily 6, group A, member 1)
- Opa1 (OPA1, mitochondrial dynamin like GTPase)
- Otx2 (orthodenticle homeobox 2)
- Pdhb (pyruvate dehydrogenase (lipoamide) beta)
- Pigq (phosphatidylinositol glycan anchor biosynthesis, class Q)
- Pofut1 (protein O-fucosyltransferase 1)
- Prkar1a (protein kinase, cAMP dependent regulatory, type I, alpha)
- Psen1 (presenilin 1)
- Ptk7 (PTK7 protein tyrosine kinase 7)
- Rad9a (RAD9 checkpoint clamp component A)
- Rere (arginine glutamic acid dipeptide (RE) repeats)
- Rev3l (REV3 like, DNA directed polymerase zeta catalytic subunit)
- Ror2 (receptor tyrosine kinase-like orphan receptor 2)
- Rpl10a (ribosomal protein L10A)
- Rybp (RING1 and YY1 binding protein)
- Sass6 (SAS-6 centriolar assembly protein)
- Sfr1 (SWI5 dependent recombination repair 1)
- Shh (sonic hedgehog signaling molecule)
- Slc30a9 (solute carrier family 30 (zinc transporter), member 9)
- Ssbp3 (single-stranded DNA binding protein 3)
- Tbx20 (T-box 20)
- Tgds (TDP-glucose 4,6-dehydratase)
- Tmem70 (transmembrane protein 70)
- Vangl2 (VANGL planar cell polarity 2)
- Vcan (versican)
- Zeb2 (zinc finger E-box binding homeobox 2)
- Zfp710 (zinc finger protein 710)
- Zmym2 (zinc finger, MYM-type 2)
